Organism: Mus musculus (genes given as human orthologs)
Source: Harmonizome dataset MPO Gene-Phenotype Associations
Set type: phenotype
Association: gene-phenotype associations from phenotyping studies of knockout mice
Measurement: association by various assays depending on phenotype

Genes (23):
NF1, HRK, GFRA3, EGLN3, FFAR3, SEMA3A, DLL3, SOX10, ERBB3, CREB1, NTF3, ARTN, NTRK1, RET, BAX, PHOX2A, DUSP1, ERBB2, MAGED1, GDNF, NGF, BCL2, PDS5B

Gene set: abnormal paravertebral ganglion morphology
any structural anomaly of the groups of postsynaptic neurons located at intervals along the sympatheic trunk, including the superior cervical, middle cervical and stellate (cervicothoracic) ganglia as well as the thoracic, lumbar and sacral ganglia (Mammalian Phenotype Ontology, MP_0008317)
Link: http://www.informatics.jax.org/searches/Phat.cgi?id=MP:0008317
